# succinate-hydroxymethylglutarate CoA-transferase activity

Organism: Aspergillus nidulans FGSC A4
Source: Gene Ontology annotations
Aspect: molecular function
Evidence codes: IBA biological aspect of ancestor

Catalysis of the reaction: 3-hydroxy-3-methylglutarate + succinyl-CoA = (3S)-3-hydroxy-3-methylglutaryl-CoA + succinate.

Genes annotated directly (1):
- ANIA_10503 (CaiB/BaiF CoA transferase family protein): enables, IBA

Identifier: GO:0047369
Parent terms: is a CoA-transferase activity
